t67-small-intestine_male_8w
Rattus norvegicus (genes given as human orthologs), Harmonizome dataset MoTrPAC Rat Endurance Exercise Training

rat tissue sample identified by [tissue]_[sex]_[age in weeks] (Molecular Transducers of Physical Activity Consortium)

Set type: tissue sample
Association: gene-tissue sample association by differential expression of gene across tissue samples
Measurement: gene expression by RNA-seq

High expression (2):
- GSTO2 (glutathione S-transferase omega 2)
- DCUN1D2 (defective in cullin neddylation 1 domain containing 2)
